Set: NOC3L human tf ARCHS4 coexpression
Species: Homo sapiens
Database: Enrichr library ARCHS4 TFs Coexp
Set type: genes whose expression correlates most with the named gene across public RNA-seq samples
Resource: http://amp.pharm.mssm.edu/archs4

Genes (299):
TIMCC, CENPU, TIMM17A, TFAM, POLA1, EIF2S1, SF3A3, EXOSC9, SYNCRIP, MTREX, SRSF1, DRG1, RSL1D1, NPM3, CDC25A, MAK16, BUB3, ZWINT, DCAF13, LTV1, CYB5B, NCAPG, CPSF2, PSMD14, OOSP1,
GLO1, BCAT1, EXO1, GPATCH4, MTAP, SLC16A1, C4orf46, CLSPN, NOL10, HSPA9, TUBB8, POLR1F, NOLC1, SHLD2, EIF3A, CCT3, RFC3, DDX18, HAUS6, HNRNPF, PTTG1, MCM10, CDK1, FANCI, TRMT6,
CTNNAL1, HNRNPR, GNL3, NIP7, VRK1, MRPL47, DEPDC1, NAE1, CENPE, TAF4B, G3BP1, RUVBL1, DIS3, MTDH, PAICS, FBXO5, RRP1B, PPP1CC, CACYBP, IPO5, MRPL39, ZNF468, NOP58, CCT2, CCT7,
LARP4, NME1, WDR3, TIMM23, DPM1, WDR12, SINHCAF, HNRNPU, DDX10, PDCD11, XRCC5, DTL, PRPF40A, CDC6, LMAN1, EIF1AX, CELA1, WDR43, PSMA4, H1-1, BUB1, TARS1, SUMO1, DDX21, CCNB1,
MCM4, TASOR2, STAG1, NPM1, KIF11, ILF2, WDR36, BMS1, CCT8, NIFK, PPAT, BCCIP, SRPK1, SKA3, RRM1, MRPL3, NUP50, EPRS1, BUB1B, RPS6, RFWD3, MRTO4, NAA15, TCP1, MRPL13,
NUP37, ABCF2, GMNN, PUM3, MELK, RPF2, GART, PUS7, ECT2, XRN2, CBX3, KIF23, GTPBP4, BRIX1, INTS13, GEMIN5, WWC2, CCT6A, PRIM2, KIF4A, CTPS1, GNPNAT1, PSMA5, ANAPC1, EBNA1BP2,
BRCA2, URI1, ASPM, CCT4, HSPD1, DKC1, RIF1, OOEP, KPNB1, SMC4, NAA50, SERBP1, ORC1, HMMR, PCNA, NUP155, CDK7, PRMT3, MTHFD2, LSM3, TRIM77, ZNF215, TOMM5, SPDL1, NUP205,
TMX1, DBF4, PRDX3, EIF3E, USP1, LDHB, PRKDC, EEF1E1, TUBB8P7, METAP2, XRCC6, RPL22L1, STT3B, MSH2, DEK, NUDCD1, CCT5, NAA25, RAN, RBBP7, ANLN, RP1-253B10.1, RCC1, CLNS1A, MTNAP1,
CSE1L, CEP55, NEMP1, SASS6, CDCA2, RTRAF, CKS1B, MCM7, KPNA4, ERCC6L, SNRNP40, TRIP13, IDE, SSBP1, TSR1, POLR3G, MAD2L1, PA2G4, RBM27, DHX9, CCNA2, TIPIN, ZMPSTE24, KRR1, HELLS,
ASNSD1, WDHD1, PAK1IP1, PSMA2, MSH6, SKP2, PSMC6, CIP2A, MCM6, ABCE1, HSPA8, HPRT1, LARS1, IMPDH2, PWP1, EIF3I, GIN1, TMPO, KIF20B, AURKA, TOMM70, RFC4, PRDX1, XPO1, TTK,
BARD1, ESCO2, PAWR, SET, EIF3M, CCDC138, DNAJC2, SSB, IPO7, WDR75, DLGAP5, THAP12, RBBP8, URB2, IARS1, EIF4E, MCMBP, HSP90AB1, RIOK1, SUPT16H, RRP15, DEPDC1B, THUMPD3, H2AZ1, WDR77,
RARS1, CHEK1, TPX2, UBA2, DHX15, MRPS35, DLD, MCM3, ETF1, NDC1, LRPPRC, U2SURP, UBE2T, DIAPH3, FARSB, CDC123, BZW1, KIF14, POLR1B, TTF2, PARPBP, LSM5, PSMA3, CEBPZ
